NADP+ binding
Bos taurus, Gene Ontology annotations

Binding to the oxidized form, NADP+, of nicotinamide-adenine dinucleotide phosphate, a coenzyme involved in many redox and biosynthetic reactions.

Identifier: GO:0070401
Synonyms: NADP (oxidized) binding; oxidized NADP binding; oxidized nicotinamide adenine dinucleotide phosphate binding
Parent terms: is a anion binding; is a NADP binding
Aspect: molecular function
Evidence codes: IEA electronic annotation

Genes annotated directly (3):
- HSD17B1 (hydroxysteroid 17-beta dehydrogenase 1): enables, IEA
- GMDS (GDP-mannose 4,6-dehydratase): enables, IEA
- ME3 (malic enzyme 3): enables, IEA
